# regulation of transforming growth factor beta receptor signaling pathway

Organism: Gallus gallus
Source: Gene Ontology annotations
Aspect: biological process
Evidence codes: IBA biological aspect of ancestor; IEA electronic annotation

Any process that modulates the frequency, rate or extent of activity of any TGF-beta receptor signaling pathway.

Genes annotated directly (1):
- NREP (neuronal regeneration related protein): involved in, IBA

Genes annotated directly: involved in, IEA (8):
- CEP128 (centrosomal protein 128)
- ITGA3 (integrin subunit alpha 3)
- LATS1 (large tumor suppressor kinase 1)
- LATS2 (large tumor suppressor kinase 2)
- MPP5 (membrane palmitoylated protein 5)
- SOX11 (SRY-box 11)
- TRIM33 (tripartite motif containing 33)
- ZNF703 (zinc finger protein 703)

Further genes annotated to more specific terms (46):
A0A8V0YA64, ADAM17, ADAMTSL2, ANXA2, BAMBI, BCL9L, BGN, CD109, CIDEA, CILP, CREBBP, EP300, FBN1, FBN2, FERMT1, FLCN, GIPC1, HIPK2, HSP90AB1, HTRA3, INTS9, LDLRAD4, LEMD3, OVOL3, PMEPA1,
PRDM16, SDCBP, SIRT1, SKI, SKIL, SMAD6, SMURF2, SNW1, SPRED1, SPRY1, SPRY2, STK11, STRAP, STUB1, THBS1, VASN, VEPH1, WFIKKN1, WFIKKN2, ZEB2, ZNF451

Identifier: GO:0017015
Synonyms: regulation of TGF-beta receptor signaling pathway; regulation of TGFbeta receptor signaling pathway; regulation of transforming growth factor beta receptor signalling pathway
Parent terms: is a regulation of transmembrane receptor protein serine/threonine kinase signaling pathway; is a regulation of cellular response to transforming growth factor beta stimulus
Regulates: regulates transforming growth factor beta receptor signaling pathway
Child terms with annotated genes: positive regulation of transforming growth factor beta receptor signaling pathway (13); negative regulation of transforming growth factor beta receptor signaling pathway (33)
